Organism: Homo sapiens
Source: GeneSigDB
Tissue: Mouth
Study organism: Human
Platform: affy_HuGeneFL
Source paper: PMID 15280706, Table21

Genes (37):
ANXA1 IFITM2 ECM1 IFI27 RPL32 RPLP0 S100A7 KRT16 KRT17 FABP5 COL1A1 COL1A2 KRT6B CSTA KRT14 MAL EMP1 FN1 PI3 KRT4 KRT6C TXN HLA-A TGM3 RPLP1
MT2A IL1RN S100A9 B2M SPARC KRT6A KRT13 SPRR1A HBB CSTB FTL HLA-B

Signature: Mouth_Whipple04_50genes
TABLE II. Fifty Genes With Greatest Amplitude Loading Scores Along Principal Component 2.
